GO term: carboxylic acid transmembrane transporter activity
Species: Macaca mulatta
Database: Gene Ontology annotations
Description: Enables the transfer of carboxylic acids from one side of a membrane to the other. Carboxylic acids are organic acids containing one or more carboxyl (COOH) groups or anions (COO-).
Identifier: GO:0046943
Parent terms: is a transmembrane transporter activity
Child terms with annotated genes: sulfur amino acid transmembrane transporter activity (10); beta-alanine transmembrane transporter activity (2); proline:proton symporter activity (2); proline:sodium symporter activity (3); dicarboxylic acid transmembrane transporter activity (57); UDP-glucuronate transmembrane transporter activity (2); monocarboxylic acid transmembrane transporter activity (41); L-ascorbate:sodium symporter activity (2); bile acid transmembrane transporter activity (13); tricarboxylic acid transmembrane transporter activity (6); aromatic amino acid transmembrane transporter activity (10); L-amino acid transmembrane transporter activity (62); gamma-aminobutyric acid transmembrane transporter activity (7); glycine transmembrane transporter activity (9); L-ascorbic acid transmembrane transporter activity (2); secondary active monocarboxylate transmembrane transporter activity (15); branched-chain amino acid transmembrane transporter activity (11); alanine transmembrane transporter activity (14); ATPase-coupled carboxylic acid transmembrane transporter activity (3); D-amino acid transmembrane transporter activity (1); S-adenosyl-L-methionine:S-adenosyl-L-homocysteine antiporter activity (1)
Aspect: molecular function
Evidence codes: IBA biological aspect of ancestor; IEA electronic annotation

Genes annotated directly (2):
- ABCC1 (ATP binding cassette subfamily C member 1): enables, IBA; IEA
- SLC25A21 (solute carrier family 25 member 21): enables, IEA

Further genes annotated to more specific terms (173):
SLC16A4 SLC6A8 SLC1A7 SLC6A11 SLC38A4 SLC19A1 SLCO1B3 SLC36A3 SLC38A9 SLC26A7 SLC25A22 SLC1A5 SLC43A2 SLC10A1 SLC13A3 SLC35D1 SLC22A6 CTNS MPC2 SFXN1 SLC1A4 SLC36A2 SLC6A1 SLC17A8 GRIK4
GRIK1 ABCD2 SLC16A5 SLC25A45 SLC16A8 SLC6A15 SFXN3 SLC25A12 GRIA1 SLC7A9 SLC26A8 ABCD1 MFSD12 SLC7A11 FABP5 FABP4 SLC38A7 SLC26A1 SLC38A10 SLC16A9 SLC7A7 SLC16A14 SLC26A5 SLC26A10 SLC51B
GRIA2 SLC27A4 GRIA4 SLC6A13 BGLAP ABCB11 SLC32A1 SLC22A2 SLC16A6 SLC43A3 SLC25A10 SLC38A6 SLC7A8 SLC66A1 CD36 SLCO1A2 MPC1L SLC27A6 ABCG2 SLC15A4 SLC25A13 SLC17A6 SLC7A5 SLC38A5 SLC17A7
GRIK3 SLC26A9 GRIN1 SLC13A2 SFXN5 SLC10A6 SLC27A5 SLC25A29 SLC23A2 SLC13A5 SLC7A13 SLC6A7 SLC16A11 SLC7A3 SLC25A15 TSPO2 GRIN2C ABCC11 SLC51A SLC1A2 SLC25A11 GRID2 GRID1 SLC22A13 SLC7A4
SLC36A4 TMEM44 SLC10A2 SLC47A1 SLC6A12 SLC16A3 SLC5A12 SLC5A8 ABCD3 SLC6A20 ABCC2 SLC22A7 SLC38A2 SLC25A2 GRIA3 SLC43A1 SLCO1C1 SLC26A6 SLC6A5 GRIN2D SLC7A1 SLC16A12 SLC25A38 SLC25A1 SLC2A1
SLC35D2 SLC3A2 SLC25A35 MFSD2A SLC27A1 SLC7A6 SLC38A8 SLC23A1 SLC35G1 GRIK5 SLC5A6 SLC1A3 GRIN3B SLC10A4 SLC38A3 SLC6A6 ABCC4 UCP2 SLC66A1L SLC27A2 GRIN3A GRIN2A SLC3A1 SLC1A1 SLC26A3
SLC16A13 SLC6A9 SLC25A44 SLC25A26 SLC26A4 SLC10A5 SLC16A7 GRIK2 MPC1 SLC6A14 ABCD4 SLC16A1 SLC36A1 SLC26A2 SLC25A18 GRIN2B SLC46A1 SLC38A11 SLC7A10 SLC38A1 SLC7A2 SLC17A5 SLC1A6
